# Precursor T-Cell Lymphoblastic Leukemia-Lymphoma

Organism: Homo sapiens
Source: Harmonizome dataset DisGeNET Gene-Disease Associations
Set type: disease
Association: gene-disease associations curated from genetic association studies
Measurement: genetic association by data aggregation from genome-wide association and other genetic association studies

Genes (574):
MLLT1, ABL2, REG1A, LOC102724023, GNL3, IL4, DNMT3B, TRIM13, CSF2, CALCR, TGM2, DNMT3A, CD3D, ZEB2, HSF1, NUP155, PTPN2, UCN, ATG7, CD59, FAM133B, NUP214, IL3RA, TCL1A, HIF1A,
NR3C1, ITGAM, CCDC28A, CCR7, PIN1, KDM6A, PLEKHG2, CDKN1A, PAWR, CD2, SEMA3F, PCNA, PRDM16, JUN, NKX2-5, VMP1, FANCB, NXT1, PRKAB1, CXCL12, WNT11, EPHB2, TAF1, CDC25A, POGLUT1,
ATN1, FHIT, TNFRSF10B, NR0B2, WWOX, TCF3, MYC, DNMT1, CTCFL, HNF1A, CDKN2B, XRCC6, PDCD1, PMAIP1, MEIS1, EDIL3, TFAP2C, DNER, EIF4A2, FOXO3, ASPM, KDM6B, CDK6, TBC1D9, MSH2,
DLL4, POLD4, TMEM102, MED12, IL16, AFF3, RASGRP4, CBLL2, SIX6, TIMM8A, RASA1, IRAK1, MAPK1, TYMS, PIM1, ETV6, COL4A5, NANOG, ERG, CDK4, JUND, CHEK1, MUL1, PANX1, TOX,
NKX2-1, PRKCA, CCR6, ZEB1, CCNC, STAT5A, SOS1, IKZF1, NKX3-2, RPL5, CCL25, NF1, LATS2, TAL2, PRDM14, TRIM59, HMGA2, PITX1, ATF7IP, SPZ1, TSC2, ZFP36L1, CFTR, FOSB, IL7R,
HHEX, TRG, LTBR, CTCF, IGH, TSN, SOAT1, MAGI1, CBFB, RHO, WT1, BTG1, MAP3K20, MAPK14, TARP, ASB2, IL18R1, CRYZ, NOTCH1, AIMP2, IL2RB, KRAS, MSX2, FEM1B, IL18,
STIL, CD1A, ABCA3, PSMB6, RASA2, JDP2, PROM1, MMP9, POLDIP2, ETS2, DNM2, IGFBP7, ETV5, CDK2, MYCN, EIF4A1, CKS2, MLLT10, ZFP36, TLX1, CNKSR3, PDCD4, GDF15, SALL2, SRC,
BRAF, MYB, NEUROD1, CXCR4, ABL1, MAP2K7, TLX3, TYK2, DUSP1, ZFX, IL1B, CCAR1, NAP1L1, SMAD3, MAP3K7, RASGRF1, PRKCQ, NOTCH3, MAP3K10, ATG5, CD247, XIAP, TNF, SKP2, STIM2,
ADD1, TLE1, LMO4, IARS1, APAF1, HMGA1, MAML1, UFD1, PDGFRA, A1CF, ZBTB16, MAPK8, ABCG2, SUZ12, APRT, ZMIZ1, ADD3, STIM1, TCL1B, TCHP, DLL1, MCM2, MFAP1, CRISP2, CASR,
TERT, HNMT, GRIA1, MCL1, MTAP, FGFR1, PRL, CHRNA4, CNOT6, PHF6, PTPN1, IL17A, OLIG2, RPL22, RAP1GDS1, LRSAM1, CXCL8, SLC2A4RG, GLIS2, USP9X, PTPRU, PTPA, TPD52, NMD3, PIK3CG,
JUNB, HENMT1, CCR9, FAS, CD38, BRD4, ABCC5, WIF1, DENR, DDX3X, FOS, CKS1B, KRT7, ACTB, IL7, MEF2C, C3, KLF4, STAT3, THBS1, NRAS, LYL1, LMO1, ALDH1A2, FUT1,
JAK3, GFER, MSTO1, PRKN, IL2, DNTT, POLE4, UTRN, PLK1, USP7, CILK1, GPER1, HSD17B1, MALT1, DNASE1L3, RBBP8, RAF1, FCGRT, CLDN10, PDLIM5, SHQ1, IRX3, EWSR1, LDB1, CRMP1,
IGF1R, DTX1, SMC4, MRPL28, KHDRBS1, CD5, CD7, RACK1, BCL2L1, GRAP2, JAG1, ARR3, EML1, SLC12A9, ST6GAL1, SNAP91, MECOM, ABCA2, NRARP, BAX, EFL1, CASP3, BCL10, AKR1C3, RNF19A,
STAT1, IFNG, SLC7A7, NBN, EPHB6, ARRB1, SOX4, TRB, CDKN1B, CALM3, TCOF1, FOXP3, CCT4, MBD2, CD22, IKZF3, TNFSF10, SCD5, DEK, ARID5B, CREBBP, U2AF1, PMEL, TAPBP, MTTP,
KDM1A, BBC3, TRA, PTK7, BMI1, BCR, AFF2, ATF2, NOTCH2, DICER1, GATA3, CREM, UBR1, CCK, RPL15, AVEN, RAC1, PSEN1, MPST, CD34, NR2E1, ATM, HES1, RPS6KA3, ARHGEF2,
ASPG, CD99, CALM2, CALM1, HSP90AA1, PTPN6, HOXA9, ECT2L, CARD11, AKR1C1, MMP1, NKX3-1, CD46, DEPTOR, USP24, LEF1, YBX1, CHRM3, PTGES, AFDN, CD33, EZH2, TET1, CXADR, SPI1,
CDKN2C, GATA1, PICALM, BAALC, TF, HRAS, PTPRC, ROPN1L, JAK1, MTOR, PAX6, SOCS5, MAFB, NR1I3, FLT3, PDIK1L, FBXW7, AKT1, TP53, ZFP36L2, ABCB1, S100A8, RASSF1, SETBP1, RTEL1,
AVPR2, CD79A, CRLF2, NFKBIE, NKX2-3, CERS6, DHRS9, HOXA7, SIAH2, LCK, LHX2, NCAM1, F2RL3, CTNNB1, SLC25A3, NT5C2, FCER2, ASRGL1, OPN1SW, MSX1, SLC9A1, FOXN1, BRCA2, CHKA, PIK3CA,
RASGRP1, CALR, MAML2, SET, RBPJ, PIK3CB, GABPA, IL10, PTPN11, COX5A, MPO, DIABLO, IRS4, RUNX1, IL2RG, CPOX, SPG7, IGF1, FOXM1, SMARCA4, CDKN2A, ARSA, LTB, CNOT3, CLTC,
PBX2, GNLY, TNFSF13B, AUTS2, PTEN, PRKAR1A, TMEM132D, CD274, TET2, DHFR, SLC1A2, RMC1, HOXA11, TRPV1, JAK2, BRCA1, TAL1, NFATC3, SIRT1, STAT5B, BCL2, TALDO1, THAP1, MATK, MME,
SLC7A5, HNRNPH1, CCND3, KLRK1, TFRC, APIP, BCOR, PRKAA2, HOXA10, PIK3CD, EGFR, ABCC1, ROS1, S100A4, TRAF5, MCU, HEY2, CD44, SUB1, SLC6A8, SCLY, GATD3, RAG2, COX8A, HPRT1,
LMO2, CD3E, PINX1, TCF7, INPP5D, BCL6, CD6, VAV1, EBI3, CCND2, KMT2A, HOXA13, MERTK, DNM1L, PLP2, ASPA, RUNX2, ASIP, NUP98, PRKAA1, MMP2, DAPK2, PRSS55, NHLH1, KIT,
PARP1, CD47, PAX5, TRD, MSLN, AHSA1, NRP2, FANCD2, CYLD, ORAI1, HDAC4, KLRC4-KLRK1, ETS1, CD19, RPS15, CRK, CA12, CCND1, CCR4, BCL11B, NFE2L2, RPL10, CD82, YY1

Link: https://www.disgenet.org/browser/0/1/0/C1961099
